positive regulation of connective tissue growth factor production
Homo sapiens, Gene Ontology annotations

Any process that activates or increases the frequency, rate, or extent of connective tissue growth factor production.

Identifier: GO:0032723
Synonyms: positive regulation of CCN2 production; positive regulation of CTGF production; positive regulation of Fisp12 production; positive regulation of Hcs24 production; positive regulation of hypertrophic chondrocyte-specific gene product 24 production; positive regulation of IGFBP8 production
Parent terms: is a positive regulation of cytokine production; is a regulation of connective tissue growth factor production
Regulates: positively regulates connective tissue growth factor production
Aspect: biological process
Evidence codes: ISS sequence or structural similarity

Genes annotated directly (1):
- ROCK2 (Rho associated coiled-coil containing protein kinase 2): involved in, ISS (occurs in fibroblast of cardiac tissue; part of response to transforming growth factor beta)
